Organism: Homo sapiens
Source: DisGeNET, all sources
Class: Finding

Score 0.1 to 0.3 (16):
- NKX3-2 (NK3 homeobox 2)
- COL2A1 (collagen type II alpha 1 chain)
- COL11A1 (collagen type XI alpha 1 chain)
- COL11A2 (collagen type XI alpha 2 chain)
- SLC26A2 (solute carrier family 26 member 2)
- FGFR3 (fibroblast growth factor receptor 3)
- FLNA (filamin A)
- INPPL1 (inositol polyphosphate phosphatase like 1)
- RMRP (RNA component of mitochondrial RNA processing endoribonuclease)
- RPS19 (ribosomal protein S19)
- TBX15 (T-box transcription factor 15)
- POLR3A (RNA polymerase III subunit A)
- SLC35D1 (solute carrier family 35 member D1)
- KAT6B (lysine acetyltransferase 6B)
- IFT81 (intraflagellar transport 81)
- RNU4ATAC (RNA, U4atac small nuclear)

Disease: Hypoplastic ilia
UMLS: C1861218
